Transcription factor: ZBTB4 (zinc finger and BTB domain containing 4)
Species: Homo sapiens
Database: ChEA3 tissue library, innate immunity
Content: genes co-expressed with the factor in samples of this tissue

Co-expressed genes (300):
TIMP2, FRMD4A, PPP1R26, SPIRE1, LSM14B, ZNF704, APBA1, AKT1, APPL2, PAQR4, IQCE, NACC2, SAMD1, ABL1, GNAS, RHOBTB1, YWHAH, RNF187, PPP1R9B, ARHGAP35, ADD1, RNF40, B4GAT1, ATRN, ALKBH5,
CELSR1, DLG4, UBTF, LAMB2, RTL6, SPIN1, RTN3, PIK3R2, EVI5L, DCTN1, IDS, TTYH3, PBX3, FAM168A, NUMA1, PTGFRN, SARAF, GNB1, MEGF8, NFE2L1, MORF4L1, ZCCHC24, HNRNPUL2-BSCL2, SDC3, NDN,
PIP4K2B, TMCC1, KDM3B, TP53INP1, STK36, PHF2, BBS2, FAM219B, EXD2, TBC1D24, MSL1, CLSTN1, ZSCAN26, USP22, PJA2, RAB11FIP3, BACE1, KCTD7, SKI, ADAMTS10, CMIP, FARP1, SEPTIN2, MAGED2, CTB-50L17.10,
IFT140, CCDC112, PAFAH1B1, GFOD3P, ARMCX3, MXI1, AGPAT4, TCEAL3, SMG6, DAG1, DIRAS1, DENND2B, GSPT2, BLCAP, SPTBN2, ATPAF1, PJA1, GTF2IP4, HK1, CAMSAP1, CBX1, NOTCH1, EPHB2, UCHL1, MRFAP1,
ARVCF, NDFIP1, MAGED4B, ENO2, DNAJB2, CMTM4, TCEAL4, BEX3, TCAF1, LMTK3, KDM3A, RNF20, MEX3D, ZNF362, CTNND1, STMN2, FKBP9, MAGEF1, PTMS, ZNF664, CASD1, LLGL1, KAZN, MTCL2, PDZD4,
SCG2, SLC35E2B, UBE2E3, RP11-382A20.3, FHL1, CHD3, FGF11, ZFP90, ZSCAN18, CELF6, NDRG4, GRIK5, PHYHIP, NSG2, MAGED4, CPE, NTM, RTN1, CRMP1, NGRN, B3GALNT1, GPRC5B, SERINC1, TSPAN7, DPY19L1,
FEZ1, ZMYND11, JPH4, CASTOR3P, RGMB, TTC9, ABCB6, ADCYAP1, APLP1, GPRASP2, CNOT12, ADCY6, CBY1, TUSC1, MAP9, HTATSF1, MORN4, DNER, FAM171A1, FAM199X, C22orf46P, AP2B1, CTXN1, PURG, POU3F3,
STMN4, SIPA1L2, ABCA3, CCDC184, CDC42BPB, B4GALNT4, VPS26B, CERS1, NUDT11, SYT4, QKI, TCEAL2, IL17D, GNAO1, SPTAN1, ELAVL4, MRFAP1L1, PRKAB2, CTIF, CLIP3, CLCN3, GNG3, IRX2, GSTA4, MMD,
IGFBP2, SULT4A1, CEND1, NPAS3, LINGO1, OLFM1, EPN2, SNAP91, TTC3, SHC3, SNAP25, STMN3, TUBB2B, CACNG4, APBB1, SPAST, NAPB, ASPNAT, PACS2, MRC2, ZIC2, TMEM35A, PHF21B, NINL, TUSC3,
TUBB4A, ZNF853, CTNNA2, NCAN, ARHGEF25, REEP1, DPYSL4, CBLN1, GYG2, CIRBP, TMEM59L, NUDT3, TM9SF3, RNF182, EN1, INA, PKIA, SALL2, ANKRD6, LGR4, CACNA1C, VGLL4, NLGN2, HSDL1, RAB6B,
ATP1A3, TMEM178A, LRRN1, KIFAP3, EXTL3, IFT172, GAD1, KIAA0408, NAP1L2, KLC1, TUB, TRAK1, KIF3C, BNC2, HMGN1, ZMAT3, TRAM1L1, SPARCL1, RAB3A, SMAP1, CORO2B, SOBP, KIAA0232, GNG2, ASIC1,
DYNLL2, KIF26B, PCDHGC3, TMSB15A, CHD5, NXPH4, SMARCC2, SLAIN1, PRR36, SGCE, IGDCC4, VANGL2, MAPK8IP1, ANKRD50, LYPD1, CDH2, ITSN1, CD24, SCOC, ZNF25, PROM1, DOK4, CLIP2, ADGRB2, KCNQ2
